Organism: Homo sapiens
Source: Harmonizome dataset DisGeNET Gene-Disease Associations
Set type: disease
Association: gene-disease associations curated from genetic association studies
Measurement: genetic association by data aggregation from genome-wide association and other genetic association studies

Genes (107):
SOD1, SUFU, BUB1B, VIPR2, CYP2E1, HUWE1, SIX3, DHCR7, POMT1, B3GALNT2, CNOT1, LARGE1, FKTN, CEP57, GAS1, GMPPB, PGAP1, PPP1R12A, LHX4, FKRP, FGFR1, SMC1A, CALM2, POU1F1, PAX2,
CHRD, FBXW11, GPKOW, RB1, DLL1, ZIC1, SOX2, FOXA2, NR4A3, TCTN3, GLI2, IL10, NOG, KATNB1, POMGNT1, PLTP, KRIT1, BUB1, TWSG1, RALGAPA1, ZIC5, UCN2, BOC, PSTPIP1, SEMA3E,
POMT2, KMT2D, FOXG1, CRIPTO, SEPTIN9, TCTN1, HESX1, PRRX1, CHD7, SHH, MNX1, DISP1, TRIP13, NODAL, DKK1, OTX2, L1CAM, GSK3B, FGFR3, SIM2, PTCH1, PROP1, MATN4, LSS, WIF1,
SMAD2, CILK1, MOGS, TGIF2, RFX4, ZIC2, C2CD3, CAMKMT, STAG2, PIGN, EYA4, HOXA2, LRP2, GLI3, TGIF1, VIP, STIL, WDR81, OSCP1, POMC, CAT, ARID1A, FOXH1, TWIST1, BUB3,
RAC3, CALM1, CALM3, EAPP, CPLANE1, FGF8, CDON

Set: Holoprosencephaly
A congenital nervous system abnormality characterized by failed or incomplete separation of the forebrain early in gestation; it is accompanied by a spectrum of characteristic craniofacial anomalies. (Human Disease Ontology, DOID_4621)
Link: https://www.disgenet.org/browser/0/1/0/C1834877
